Relations of Homo sapiens BACE1 in MSigDB transcription factor motif sets, through Pathway Commons

BACE1 has its expression controlled by ELK1; ITGAL; LEF1; MAZ; MEIS1; TCF3.